# regulation of ubiquitin-protein transferase activity (GO:0051438)

Organism: Homo sapiens
Source: miEAA, GO Annotations indirect mature

microRNAs (340):
hsa-miR-519a-3p, hsa-miR-4633-3p, hsa-miR-541-3p, hsa-miR-6871-5p, hsa-miR-4698, hsa-miR-373-3p, hsa-miR-6510-5p, hsa-miR-509-3p, hsa-miR-544b, hsa-miR-5088-3p, hsa-miR-106a-5p, hsa-miR-615-3p, hsa-miR-646, hsa-miR-5190, hsa-miR-197-5p, hsa-miR-7152-3p, hsa-miR-7854-3p, hsa-miR-3118, hsa-miR-380-3p, hsa-miR-4456, hsa-miR-4308, hsa-miR-519b-3p, hsa-miR-3196, hsa-miR-520g-3p, hsa-miR-6787-3p,
hsa-miR-4659a-3p, hsa-miR-4662a-5p, hsa-miR-29a-3p, hsa-miR-4740-3p, hsa-miR-224-3p, hsa-miR-6803-5p, hsa-miR-519d-3p, hsa-miR-605-3p, hsa-miR-3151-5p, hsa-miR-3913-3p, hsa-miR-4722-5p, hsa-miR-548as-3p, hsa-miR-511-5p, hsa-miR-5572, hsa-miR-6792-5p, hsa-miR-649, hsa-miR-578, hsa-miR-4495, hsa-miR-3199, hsa-miR-1292-3p, hsa-miR-6778-3p, hsa-miR-650, hsa-miR-5699-3p, hsa-miR-623, hsa-miR-1976,
hsa-miR-374b-3p, hsa-miR-493-3p, hsa-miR-411-3p, hsa-miR-6758-3p, hsa-miR-548ap-3p, hsa-miR-4668-5p, hsa-miR-340-5p, hsa-miR-660-3p, hsa-miR-138-1-3p, hsa-miR-29c-3p, hsa-miR-365b-5p, hsa-miR-1-3p, hsa-miR-106b-5p, hsa-miR-6829-3p, hsa-miR-4710, hsa-miR-3135b, hsa-miR-3674, hsa-miR-1324, hsa-miR-4695-3p, hsa-miR-6747-3p, hsa-miR-371a-5p, hsa-miR-1287-5p, hsa-miR-365a-5p, hsa-miR-6742-3p, hsa-miR-548aa,
hsa-miR-124-3p, hsa-miR-379-3p, hsa-miR-1237-5p, hsa-miR-7157-5p, hsa-miR-3714, hsa-miR-6165, hsa-miR-4291, hsa-miR-499b-3p, hsa-miR-2276-3p, hsa-miR-4435, hsa-miR-7106-5p, hsa-miR-585-5p, hsa-miR-431-5p, hsa-miR-654-5p, hsa-miR-6865-3p, hsa-miR-548ah-5p, hsa-miR-3190-5p, hsa-miR-4768-3p, hsa-miR-4682, hsa-miR-6757-5p, hsa-miR-6511a-5p, hsa-miR-371b-5p, hsa-miR-4732-5p, hsa-miR-5682, hsa-miR-522-3p,
hsa-miR-4755-5p, hsa-miR-127-3p, hsa-miR-4694-3p, hsa-miR-3136-5p, hsa-miR-30b-3p, hsa-miR-6715b-3p, hsa-miR-6769b-5p, hsa-miR-632, hsa-miR-423-3p, hsa-miR-3685, hsa-miR-6780a-5p, hsa-miR-6516-5p, hsa-miR-3180, hsa-miR-6512-3p, hsa-miR-4747-5p, hsa-miR-3655, hsa-miR-6887-5p, hsa-miR-4488, hsa-miR-4524b-3p, hsa-miR-4424, hsa-miR-6875-3p, hsa-miR-6780b-5p, hsa-miR-3960, hsa-miR-512-3p, hsa-miR-6846-5p,
hsa-miR-3176, hsa-miR-1205, hsa-miR-3682-5p, hsa-miR-6785-5p, hsa-miR-520e-3p, hsa-miR-3132, hsa-miR-10b-5p, hsa-miR-643, hsa-miR-5692a, hsa-miR-4767, hsa-miR-7109-5p, hsa-miR-4447, hsa-miR-5196-5p, hsa-miR-6791-5p, hsa-miR-1827, hsa-miR-3689c, hsa-miR-4728-5p, hsa-miR-4292, hsa-miR-4634, hsa-miR-4692, hsa-miR-6877-5p, hsa-miR-128-2-5p, hsa-miR-939-3p, hsa-miR-520a-3p, hsa-miR-550a-3p,
hsa-miR-4307, hsa-miR-4271, hsa-miR-4711-3p, hsa-miR-186-5p, hsa-miR-6849-3p, hsa-miR-4323, hsa-miR-299-3p, hsa-miR-1273h-5p, hsa-miR-3178, hsa-miR-519c-3p, hsa-miR-4279, hsa-miR-520h, hsa-miR-558, hsa-miR-6733-3p, hsa-miR-6769a-5p, hsa-miR-302c-3p, hsa-miR-6816-5p, hsa-miR-1285-5p, hsa-miR-4260, hsa-miR-194-5p, hsa-miR-372-3p, hsa-miR-4487, hsa-miR-6852-5p, hsa-miR-922, hsa-miR-373-5p,
hsa-miR-8085, hsa-miR-6081, hsa-miR-6131, hsa-miR-384, hsa-miR-377-5p, hsa-miR-1265, hsa-miR-92a-2-5p, hsa-miR-17-3p, hsa-miR-20b-5p, hsa-miR-526b-3p, hsa-miR-30d-5p, hsa-miR-200c-5p, hsa-miR-8052, hsa-miR-6796-5p, hsa-miR-3158-5p, hsa-miR-6742-5p, hsa-miR-4519, hsa-miR-4665-5p, hsa-miR-6499-3p, hsa-miR-6740-3p, hsa-miR-4451, hsa-miR-6730-3p, hsa-miR-211-5p, hsa-miR-520b-3p, hsa-miR-1275,
hsa-miR-4524a-3p, hsa-miR-224-5p, hsa-miR-4722-3p, hsa-miR-3689a-3p, hsa-miR-4645-5p, hsa-miR-4310, hsa-miR-8063, hsa-miR-4421, hsa-miR-219a-2-3p, hsa-miR-6727-3p, hsa-miR-5708, hsa-miR-484, hsa-miR-8072, hsa-miR-93-5p, hsa-miR-4697-5p, hsa-miR-3927-3p, hsa-miR-489-3p, hsa-miR-520f-3p, hsa-miR-3180-3p, hsa-miR-4477a, hsa-miR-2467-3p, hsa-miR-346, hsa-miR-450a-2-3p, hsa-miR-20a-5p, hsa-miR-6751-5p,
hsa-miR-452-3p, hsa-miR-204-5p, hsa-miR-520c-3p, hsa-miR-1343-3p, hsa-miR-6783-3p, hsa-miR-6836-5p, hsa-miR-5006-3p, hsa-miR-3973, hsa-miR-514b-3p, hsa-miR-4764-5p, hsa-miR-302e, hsa-miR-6848-5p, hsa-miR-9500, hsa-miR-6871-3p, hsa-miR-520d-3p, hsa-miR-4514, hsa-miR-6861-5p, hsa-miR-581, hsa-miR-4473, hsa-miR-6873-5p, hsa-miR-302d-3p, hsa-miR-27a-3p, hsa-miR-6791-3p, hsa-miR-6086, hsa-miR-3613-3p,
hsa-miR-5581-3p, hsa-miR-128-1-5p, hsa-miR-302a-3p, hsa-miR-6799-5p, hsa-miR-651-5p, hsa-miR-17-5p, hsa-miR-4467, hsa-miR-10a-5p, hsa-miR-4475, hsa-miR-548at-3p, hsa-miR-4326, hsa-miR-6083, hsa-miR-328-5p, hsa-let-7b-5p, hsa-miR-6832-5p, hsa-miR-4638-5p, hsa-miR-514a-3p, hsa-miR-3665, hsa-miR-30c-5p, hsa-miR-134-5p, hsa-miR-499a-3p, hsa-miR-3689b-3p, hsa-miR-4293, hsa-miR-302a-5p, hsa-miR-3609,
hsa-miR-372-5p, hsa-miR-4439, hsa-miR-4288, hsa-miR-6720-5p, hsa-miR-4725-3p, hsa-miR-6857-3p, hsa-miR-4513, hsa-miR-6507-3p, hsa-miR-514b-5p, hsa-miR-3612, hsa-miR-149-3p, hsa-miR-129-5p, hsa-miR-548t-3p, hsa-miR-26b-3p, hsa-miR-3121-3p, hsa-miR-6885-5p, hsa-miR-4324, hsa-miR-6132, hsa-miR-27b-3p, hsa-miR-6855-3p, hsa-miR-1910-3p, hsa-miR-3166, hsa-miR-6804-5p, hsa-miR-504-5p, hsa-miR-29b-3p,
hsa-miR-3160-3p, hsa-miR-657, hsa-miR-6731-5p, hsa-miR-1184, hsa-miR-5003-3p, hsa-miR-6795-5p, hsa-miR-383-3p, hsa-miR-888-3p, hsa-miR-8077, hsa-miR-491-5p, hsa-miR-138-5p, hsa-miR-6500-5p, hsa-miR-1250-3p, hsa-miR-2110, hsa-miR-30b-5p, hsa-miR-6779-5p, hsa-miR-6831-5p, hsa-miR-155-5p, hsa-miR-665, hsa-miR-4673, hsa-miR-3175, hsa-miR-4725-5p, hsa-miR-3126-3p, hsa-miR-616-5p, hsa-miR-3120-5p,
hsa-miR-302b-3p, hsa-miR-1229-5p, hsa-miR-4659b-3p, hsa-miR-339-5p, hsa-miR-760, hsa-miR-133a-5p, hsa-miR-513c-5p, hsa-miR-4472, hsa-miR-6883-5p, hsa-miR-5087, hsa-miR-548ay-3p, hsa-miR-1200, hsa-miR-455-3p, hsa-miR-153-5p, hsa-miR-3922-3p
